# Resident airspace macrophage, Lung

Organism: Mus musculus
Source: CellMarker 2.0
Tissue: Lung
Condition: normal

Marker genes (4):
- Itgax (integrin alpha X): experiment (PMID 30721157)
- Mrc1 (mannose receptor, C type 1): experiment (PMID 30721157)
- Siglec1 (sialic acid binding Ig-like lectin 1, sialoadhesin): experiment (PMID 30721157)
- Siglecf (sialic acid binding Ig-like lectin F): experiment (PMID 30721157)

Papers: Single cell RNA sequencing identifies unique inflammatory airspace macrophage subsets. JCI insight 2019 (PMID 30721157)
